Organism: Homo sapiens
Source: Enrichr library lncHUB lncRNA Co-Expression
Set type: genes whose expression correlates most with the named gene across public RNA-seq samples
Resource: https://amp.pharm.mssm.edu/lnchub/

Genes (100):
- PLEKHB1 (pleckstrin homology domain containing B1)
- CMTM5 (CKLF like MARVEL transmembrane domain containing 5)
- HEPN1 (hepatocellular carcinoma, down-regulated 1)
- GFAP (glial fibrillary acidic protein)
- MRO (maestro)
- ADCY8 (adenylate cyclase 8)
- SCHIP1 (schwannomin interacting protein 1)
- IL9 (interleukin 9)
- SLCO1A2 (solute carrier organic anion transporter family member 1A2)
- GLUD1 (glutamate dehydrogenase 1)
- PLP1 (proteolipid protein 1)
- MAG (myelin associated glycoprotein)
- PAQR6 (progestin and adipoQ receptor family member 6)
- SLC6A1 (solute carrier family 6 member 1)
- THRA (thyroid hormone receptor alpha)
- SFXN5 (sideroflexin 5)
- FAM181B (family with sequence similarity 181 member B)
- PPP2R2B (protein phosphatase 2 regulatory subunit Bbeta)
- ZHX3 (zinc fingers and homeoboxes 3)
- VXN (vexin)
- KCNN3 (potassium calcium-activated channel subfamily N member 3)
- MOG (myelin oligodendrocyte glycoprotein)
- RND2 (Rho family GTPase 2)
- CASTOR3P (CASTOR family member 3, pseudogene)
- IGIP (IgA inducing protein)
- QKI (QKI, KH domain containing RNA binding)
- MIR9-1HG (MIR9-1 host gene)
- ADCYAP1R1 (ADCYAP receptor type I)
- PEA15 (proliferation and apoptosis adaptor protein 15)
- AMER2 (APC membrane recruitment protein 2)
- NTSR2 (neurotensin receptor 2)
- GRIK4 (glutamate ionotropic receptor kainate type subunit 4)
- KCNJ10 (potassium inwardly rectifying channel subfamily J member 10)
- SLC25A18 (solute carrier family 25 member 18)
- GPM6B (glycoprotein M6B)
- TAFA5 (TAFA chemokine like family member 5)
- MASP1 (MBL associated serine protease 1)
- SNN (stannin)
- ADARB2 (adenosine deaminase RNA specific B2 (inactive))
- APC2 (APC regulator of Wnt signaling pathway 2)
- DCLK2 (doublecortin like kinase 2)
- SMIM45 (small integral membrane protein 45)
- ALDH5A1 (aldehyde dehydrogenase 5 family member A1)
- LUZP2 (leucine zipper protein 2)
- RASL10A (RAS like family 10 member A)
- FMN2 (formin 2)
- PURG (purine rich element binding protein G)
- KLF15 (KLF transcription factor 15)
- HAPLN2 (hyaluronan and proteoglycan link protein 2)
- SYTL4 (synaptotagmin like 4)
- SMOX (spermine oxidase)
- NKAIN4 (sodium/potassium transporting ATPase interacting 4)
- RFTN2 (raftlin family member 2)
- SEPTIN4 (septin 4)
- KYAT1 (kynurenine aminotransferase 1)
- ERMN (ermin)
- CADM4 (cell adhesion molecule 4)
- ABAT (4-aminobutyrate aminotransferase)
- ADCY2 (adenylate cyclase 2)
- ALDOC (aldolase, fructose-bisphosphate C)
- DAAM2 (dishevelled associated activator of morphogenesis 2)
- AHCYL1 (adenosylhomocysteinase like 1)
- RIDA (reactive intermediate imine deaminase A)
- NDRG2 (NDRG family member 2)
- KLHL32 (kelch like family member 32)
- MTSS2 (MTSS I-BAR domain containing 2)
- TSC22D4 (TSC22 domain family member 4)
- GPRC5B (G protein-coupled receptor class C group 5 member B)
- MBP (myelin basic protein)
- PHYHIPL (phytanoyl-CoA 2-hydroxylase interacting protein like)
- RAB41 (RAB41, member RAS oncogene family)
- B3GAT1 (beta-1,3-glucuronyltransferase 1)
- GPR62 (G protein-coupled receptor 62)
- LIX1 (limb and CNS expressed 1)
- MLC1 (modulator of VRAC current 1)
- MOBP (myelin associated oligodendrocyte basic protein)
- DTNA (dystrobrevin alpha)
- SLC25A48 (solute carrier family 25 member 48)
- PINK1 (PTEN induced kinase 1)
- WASF3 (WASP family member 3)
- TTYH1 (tweety family member 1)
- HEPACAM (hepatic and glial cell adhesion molecule)
- GNAO1 (G protein subunit alpha o1)
- CDH20 (cadherin 20)
- PRR18 (proline rich 18)
- SLC5A11 (solute carrier family 5 member 11)
- FAM107A (family with sequence similarity 107 member A)
- CTNND2 (catenin delta 2)
- CNP (2',3'-cyclic nucleotide 3' phosphodiesterase)
- IL17D (interleukin 17D)
- PHACTR3 (phosphatase and actin regulator 3)
- MTURN (maturin, neural progenitor differentiation regulator homolog)
- CACNG7 (calcium voltage-gated channel auxiliary subunit gamma 7)
- ENHO (energy homeostasis associated)
- PHLPP1 (PH domain and leucine rich repeat protein phosphatase 1)
- ADHFE1 (alcohol dehydrogenase iron containing 1)
- ETNPPL (ethanolamine-phosphate phospho-lyase)
- FEZ1 (fasciculation and elongation protein zeta 1)
- IQCK (IQ motif containing K)
- MOCS1 (molybdenum cofactor synthesis 1)

Gene list: C5orf64-AS1
